Pathway: tetrahydrobiopterin de novo biosynthesis
Species: Homo sapiens
Database: HumanCyc, ConsensusPathDB

Genes (3):
- GCH1 (GTP cyclohydrolase 1)
- PTS (6-pyruvoyltetrahydropterin synthase)
- SPR (sepiapterin reductase)
